Organism: Mus musculus
Source: miEAA, miRTarBase mature

microRNAs (2):
mmu-miR-124-3p, mmu-miR-1a-3p

microRNA set: Irx5
